Gene set: Dynein heavy chain domain
Species: Homo sapiens
Database: Harmonizome dataset InterPro Predicted Protein Domain Annotations
Link: https://www.ebi.ac.uk/interpro/entry/IPR004273
Set type: protein domain
Association: protein-protein domain associations by sequence similarity to domain signatures
Measurement: association by computational motif search

Genes (15):
- DNAH8 (dynein axonemal heavy chain 8)
- DNAH2 (dynein axonemal heavy chain 2)
- DNAH12 (dynein axonemal heavy chain 12)
- DNAH9 (dynein axonemal heavy chain 9)
- DNAH5 (dynein axonemal heavy chain 5)
- DYNC1H1 (dynein cytoplasmic 1 heavy chain 1)
- DYNC2H1 (dynein cytoplasmic 2 heavy chain 1)
- DNHD1 (dynein heavy chain domain 1)
- DNAH1 (dynein axonemal heavy chain 1)
- DNAH3 (dynein axonemal heavy chain 3)
- DNAH11 (dynein axonemal heavy chain 11)
- DNAH7 (dynein axonemal heavy chain 7)
- DNAH6 (dynein axonemal heavy chain 6)
- DNAH10 (dynein axonemal heavy chain 10)
- DNAH14 (dynein axonemal heavy chain 14)
